Organism: Homo sapiens
Source: Harmonizome dataset DISEASES Experimental Gene-Disease Association Evidence Scores 2025
Set type: disease
Association: gene-disease associations by integrating evidence from experimental studies
Measurement: genetic association by data aggregation from genome-wide association and other genetic association studies

Genes (236):
HLA-DRA BTNL2 GRM5 NOX4 TYR PMEL RAB5B RPS26 SUOX DGKA CDK2 ERBB3 IKZF4 PA2G4 PYM1 SPIRE2 HLA-DRB5 LPP SLC37A1 TFF1 TFF2 UBASH3A TMPRSS3 RSPH1 PPP1R11
HLA-A ATXN2 PHETA1 SH2B3 VWA7 NEU1 NELFE HSPA1B SLC44A4 HSPA1L ZBTB12 C2 CFB EHMT2 HSPA1A VARS1 LSM2 RNASET2 RPS6KA2 CD44 SLC1A2 SSTR3 RAC2 CYTH4 TMPRSS6
C1QTNF6 IL2RB RBM17 IL15RA PFKFB3 IL2RA MC1R TCF25 PRDM7 DEF8 DRC4 TUBB3 DBNDD1 RERE BACH2 CPVL CHN2 HERC2 OCA2 TG PHF20L1 TSBP1 CUX2 TOB2 PHF5A
TEF ACO2 RANGAP1 RALY EIF2S2 PNPT1 CFAP36 PPP4R3B FOXP1 CTSG GZMB GZMH STXBP6 PTPN22 HIPK1 RSBN1 DCLRE1B BCL2L15 PHTF1 AP4B1 CASP7 NRAP PLEKHS1 ZC3H10 RPL41
ESYT1 SPATA2L CDK10 SPATA33 ZNF276 FANCA SLC45A1 VPS9D1 CHMP1A GOLGA8F HLA-DQA1 HLA-DRB1 RPGRIP1L AKTIP FTO HLA-C HLA-B RELCH RNF39 IRF4 DUSP22 EXOC2 TNFRSF11A DHX58 IL1RAPL1
C17orf113 HCRT ZNF385C KCNH4 STAT5B RAB5C KAT2A GHDC HSPB9 FAP IFIH1 GCA PTPRC NOSIP SCAF1 PRR12 PRRG2 TSKS IRF3 CPT1C BCL2L12 ADM5 RRAS PRMT1 UNC5B
CDH23 SLC29A3 STK25 SEPTIN2 BOK BCL2L11 FARP2 FAM76B RTKN2 ARID5B PSMB7 LHX2 NEK6 FASLG PPP3CA UBE2E2 FEM1A ARRDC5 UHRF1 TICAM1 PLIN3 FLI1 KCNJ1 CCDC88B BAD
PRDX5 TRMT112 TRPT1 NUDT22 PPP1R14B GPR137 STIP1 PABPN1L PLCB3 FERMT3 FKBP2 ESRRA KCNK4 CATSPERZ VEGFB DNAJC4 CBFA2T3 ACSF3 MACROD1 ADH7 TRMT10A MTTP C4orf17 CTLA4 ICOS
RHOH CHRNA9 POPDC2 ADPRH TIMMDC1 CD80 COX17 POGLUT1 PLA1A DDX6 BCL9L UPK2 CXCR5 GAGE12D GAGE12C GAGE1 GAGE12E GAGE12F PAGE1 GAGE12H GAGE2A GAGE12G RIPOR3 PTPN1 CLNK
TNFSF11 SERPINB9 NQO2 SERPINB1 SERPINB6 CEP19 SMCO1 PIGX WDR53 FBXO45 NRROS

Gene set: Vitiligo
A disorder consisting of areas of macular depigmentation, commonly on extensor aspects of extremities, on the face or neck, and in skin folds. Age of onset is often in young adulthood and the condition tends to progress gradually with lesions enlarging and extending until a quiescent state is reached. (Experimental Factor Ontology, EFO_0004208)
